Organism: Homo sapiens
Source: TFLink, small-scale evidence

Targets (5):
- GREB1 (growth regulating estrogen receptor binding 1): inferred by curator [TRRUST]; PMID 21984905, 29087512
- TFF1 (trefoil factor 1): inferred by curator [TRRUST]; PMID 21984905, 29087512
- RSF1 (remodeling and spacing factor 1): inferred by curator [TRRUST]; PMID 21984905, 29087512
- AHR (aryl hydrocarbon receptor): inferred by curator [TRRUST]; PMID 11469723, 29087512
- NFKB2 (nuclear factor kappa B subunit 2): inferred by curator [TRRUST]; PMID 21984905, 29087512

Transcription factor: AIP (AHR interacting HSP90 co-chaperone)
